Organism: Schizosaccharomyces pombe
Source: Gene Ontology annotations
Aspect: molecular function
Evidence codes: ISS sequence or structural similarity

Genes annotated directly (2):
- SPOM_SPCC737.07C: enables, ISS
- upf1: enables, ISS

GO term: double-stranded DNA helicase activity
Catalysis of the reaction: ATP + H2O = ADP + phosphate, in the presence of double-stranded DNA; drives the unwinding of a DNA helix.
Identifier: GO:0036121
Synonyms: double-stranded DNA-dependent ATP-dependent DNA helicase activity; double-stranded DNA-dependent ATPase activity; dsDNA-dependent ATP-dependent DNA helicase activity; dsDNA-dependent ATPase activity
Parent terms: is a DNA helicase activity
